Organism: Mus musculus
Source: PanglaoDB
Organ: Immune system
Germ layer: Mesoderm

Canonical markers (104):
Ryr1, Dnase1l3, Axl, Pdcd1lg2, Fcer1a, Vsig4, Kmo, Relb, Dab2, Tlr9, Cd209a, Ccl17, Rnase6, Sema4a, Slamf8, Cxcr4, Rab30, Slurp1, Ifitm6, S100b, Dpp4, Ccl22, Hck, Cd163, P2ry10,
Itgam, Lst1, Anxa1, Cd14, Lgals3, Zbtb46, Flt3, Adam19, Plbd1, Gpr68, S100a9, Ppl, Xcr1, Batf3, Sirpa, Irf8, Cd28, Cd8a, Ass1, Rab7b, Tlr3, Cx3cr1, Pdpn, Cr2, H2-M2,
H2-Eb2, Clec9a, Naaa, Cd207, Trem2, Arg1, Nr4a3, Plac8, Ly75, Kit, Adgrg5, Camk2d, Slc11a1, Fcgr2b, Vcan, Cd83, Gpr132, Cd180, S100a8, Clec10a, Macroh2a1, Ptprc, Cd22, Itgax, Il6,
Serpinb9, Cd86, S100a4, Ear2, Adgre1, Cxcl16, Septin6, Ap1s3, Traf1, Btla, H2-Eb1, Ppp1r14a, Cd209b, Ccr7, H2-Ab1, Scimp, Fabp4, Napsa, Aif1, Ccr2, Lamp3, Itgae, Clec7a, Cadm1, Slamf7,
Ctss, H2-DMa, Etv6, Klri1

Other markers (4):
Cxcr3 Fgd2 Hfe Retnla

Cell type: Dendritic cells
